# chromosome, telomeric region (GO:0000781)

Organism: Homo sapiens
Source: miEAA, GO Annotations indirect mature

microRNAs (1638):
hsa-let-7a-2-3p, hsa-let-7a-3p, hsa-let-7a-5p, hsa-let-7b-3p, hsa-let-7b-5p, hsa-let-7c-3p, hsa-let-7c-5p, hsa-let-7d-5p, hsa-let-7e-5p, hsa-let-7f-1-3p, hsa-let-7f-2-3p, hsa-let-7f-5p, hsa-let-7g-3p, hsa-let-7g-5p, hsa-let-7i-5p, hsa-miR-1-3p, hsa-miR-100-3p, hsa-miR-100-5p, hsa-miR-101-3p, hsa-miR-101-5p, hsa-miR-103a-3p, hsa-miR-105-5p, hsa-miR-106a-3p, hsa-miR-106a-5p, hsa-miR-106b-3p,
hsa-miR-106b-5p, hsa-miR-107, hsa-miR-10a-5p, hsa-miR-10b-3p, hsa-miR-10b-5p, hsa-miR-1180-3p, hsa-miR-1180-5p, hsa-miR-1182, hsa-miR-1183, hsa-miR-1185-1-3p, hsa-miR-1185-2-3p, hsa-miR-1193, hsa-miR-1197, hsa-miR-1199-3p, hsa-miR-1199-5p, hsa-miR-1200, hsa-miR-1202, hsa-miR-1206, hsa-miR-1207-3p, hsa-miR-1207-5p, hsa-miR-1208, hsa-miR-122-3p, hsa-miR-122-5p, hsa-miR-1224-3p, hsa-miR-1224-5p,
hsa-miR-1225-3p, hsa-miR-1225-5p, hsa-miR-1226-3p, hsa-miR-1226-5p, hsa-miR-1227-3p, hsa-miR-1228-3p, hsa-miR-1228-5p, hsa-miR-1229-3p, hsa-miR-1229-5p, hsa-miR-122b-3p, hsa-miR-122b-5p, hsa-miR-1233-3p, hsa-miR-1233-5p, hsa-miR-1234-3p, hsa-miR-1236-3p, hsa-miR-1236-5p, hsa-miR-1237-3p, hsa-miR-1237-5p, hsa-miR-1238-3p, hsa-miR-124-3p, hsa-miR-124-5p, hsa-miR-1243, hsa-miR-1245a, hsa-miR-1246, hsa-miR-1247-3p,
hsa-miR-1248, hsa-miR-1249-5p, hsa-miR-1251-5p, hsa-miR-1252-3p, hsa-miR-1252-5p, hsa-miR-1253, hsa-miR-1255a, hsa-miR-1255b-2-3p, hsa-miR-1255b-5p, hsa-miR-1257, hsa-miR-1258, hsa-miR-125a-3p, hsa-miR-125a-5p, hsa-miR-125b-2-3p, hsa-miR-125b-5p, hsa-miR-126-3p, hsa-miR-126-5p, hsa-miR-1260a, hsa-miR-1260b, hsa-miR-1261, hsa-miR-1262, hsa-miR-1264, hsa-miR-1266-3p, hsa-miR-1266-5p, hsa-miR-1267,
hsa-miR-127-3p, hsa-miR-1270, hsa-miR-1271-3p, hsa-miR-1273h-5p, hsa-miR-1275, hsa-miR-1276, hsa-miR-1277-5p, hsa-miR-1279, hsa-miR-128-1-5p, hsa-miR-128-2-5p, hsa-miR-128-3p, hsa-miR-1281, hsa-miR-1285-3p, hsa-miR-1285-5p, hsa-miR-1287-5p, hsa-miR-129-1-3p, hsa-miR-129-2-3p, hsa-miR-129-5p, hsa-miR-1290, hsa-miR-1291, hsa-miR-1292-5p, hsa-miR-1293, hsa-miR-1294, hsa-miR-1295b-3p, hsa-miR-1295b-5p,
hsa-miR-1296-3p, hsa-miR-1296-5p, hsa-miR-1297, hsa-miR-1301-3p, hsa-miR-1301-5p, hsa-miR-1303, hsa-miR-1304-3p, hsa-miR-1304-5p, hsa-miR-1306-5p, hsa-miR-130a-3p, hsa-miR-130b-3p, hsa-miR-130b-5p, hsa-miR-132-3p, hsa-miR-1323, hsa-miR-1324, hsa-miR-133a-5p, hsa-miR-134-5p, hsa-miR-1343-3p, hsa-miR-1343-5p, hsa-miR-135a-3p, hsa-miR-135a-5p, hsa-miR-135b-5p, hsa-miR-137-3p, hsa-miR-138-5p, hsa-miR-139-3p,
hsa-miR-140-3p, hsa-miR-140-5p, hsa-miR-141-3p, hsa-miR-141-5p, hsa-miR-142-3p, hsa-miR-143-3p, hsa-miR-143-5p, hsa-miR-144-3p, hsa-miR-145-5p, hsa-miR-1468-3p, hsa-miR-146a-3p, hsa-miR-146a-5p, hsa-miR-146b-3p, hsa-miR-146b-5p, hsa-miR-1470, hsa-miR-147a, hsa-miR-147b-3p, hsa-miR-148a-3p, hsa-miR-148a-5p, hsa-miR-148b-3p, hsa-miR-148b-5p, hsa-miR-149-3p, hsa-miR-149-5p, hsa-miR-150-5p, hsa-miR-152-5p,
hsa-miR-1538, hsa-miR-1539, hsa-miR-154-5p, hsa-miR-155-5p, hsa-miR-15a-5p, hsa-miR-15b-3p, hsa-miR-15b-5p, hsa-miR-16-1-3p, hsa-miR-16-5p, hsa-miR-17-5p, hsa-miR-181a-3p, hsa-miR-181a-5p, hsa-miR-181b-5p, hsa-miR-181c-5p, hsa-miR-181d-5p, hsa-miR-182-5p, hsa-miR-1825, hsa-miR-1827, hsa-miR-183-3p, hsa-miR-183-5p, hsa-miR-185-5p, hsa-miR-186-3p, hsa-miR-186-5p, hsa-miR-187-5p, hsa-miR-188-3p,
hsa-miR-188-5p, hsa-miR-18a-3p, hsa-miR-18a-5p, hsa-miR-18b-3p, hsa-miR-18b-5p, hsa-miR-1908-5p, hsa-miR-1909-3p, hsa-miR-190a-3p, hsa-miR-191-5p, hsa-miR-1910-3p, hsa-miR-1910-5p, hsa-miR-1912-3p, hsa-miR-1913, hsa-miR-1914-3p, hsa-miR-1914-5p, hsa-miR-1915-3p, hsa-miR-192-5p, hsa-miR-193a-3p, hsa-miR-193b-3p, hsa-miR-194-3p, hsa-miR-195-5p, hsa-miR-196a-3p, hsa-miR-196a-5p, hsa-miR-196b-5p, hsa-miR-197-3p,
hsa-miR-1972, hsa-miR-1976, hsa-miR-199a-5p, hsa-miR-19a-3p, hsa-miR-19a-5p, hsa-miR-19b-1-5p, hsa-miR-19b-2-5p, hsa-miR-19b-3p, hsa-miR-200a-3p, hsa-miR-200b-3p, hsa-miR-200c-3p, hsa-miR-202-3p, hsa-miR-203a-3p, hsa-miR-203b-3p, hsa-miR-203b-5p, hsa-miR-204-3p, hsa-miR-204-5p, hsa-miR-205-3p, hsa-miR-205-5p, hsa-miR-2052, hsa-miR-2053, hsa-miR-206, hsa-miR-208a-5p, hsa-miR-208b-5p, hsa-miR-20a-5p,
hsa-miR-20b-3p, hsa-miR-20b-5p, hsa-miR-21-3p, hsa-miR-21-5p, hsa-miR-210-3p, hsa-miR-210-5p, hsa-miR-211-5p, hsa-miR-2110, hsa-miR-2113, hsa-miR-2114-3p, hsa-miR-2114-5p, hsa-miR-2115-3p, hsa-miR-2116-3p, hsa-miR-2117, hsa-miR-212-5p, hsa-miR-214-3p, hsa-miR-214-5p, hsa-miR-215-3p, hsa-miR-215-5p, hsa-miR-216a-3p, hsa-miR-216b-3p, hsa-miR-216b-5p, hsa-miR-217-5p, hsa-miR-218-2-3p, hsa-miR-218-5p,
hsa-miR-219a-1-3p, hsa-miR-219b-3p, hsa-miR-22-3p, hsa-miR-221-3p, hsa-miR-221-5p, hsa-miR-222-3p, hsa-miR-222-5p, hsa-miR-223-3p, hsa-miR-223-5p, hsa-miR-224-5p, hsa-miR-2276-3p, hsa-miR-2276-5p, hsa-miR-2277-5p, hsa-miR-2278, hsa-miR-2355-5p, hsa-miR-23a-3p, hsa-miR-23a-5p, hsa-miR-23b-3p, hsa-miR-23b-5p, hsa-miR-24-3p, hsa-miR-2467-3p, hsa-miR-2467-5p, hsa-miR-25-3p, hsa-miR-25-5p, hsa-miR-2681-5p,
hsa-miR-2682-3p, hsa-miR-2682-5p, hsa-miR-26a-1-3p, hsa-miR-26a-2-3p, hsa-miR-26a-5p, hsa-miR-26b-5p, hsa-miR-27a-3p, hsa-miR-27a-5p, hsa-miR-27b-3p, hsa-miR-28-3p, hsa-miR-2909, hsa-miR-296-3p, hsa-miR-297, hsa-miR-298, hsa-miR-299-3p, hsa-miR-299-5p, hsa-miR-29a-3p, hsa-miR-29a-5p, hsa-miR-29b-1-5p, hsa-miR-29b-2-5p, hsa-miR-29b-3p, hsa-miR-29c-3p, hsa-miR-300, hsa-miR-301a-3p, hsa-miR-301a-5p,
hsa-miR-301b-3p, hsa-miR-301b-5p, hsa-miR-302a-3p, hsa-miR-302a-5p, hsa-miR-302b-3p, hsa-miR-302b-5p, hsa-miR-302c-3p, hsa-miR-302d-3p, hsa-miR-302d-5p, hsa-miR-302e, hsa-miR-302f, hsa-miR-3064-5p, hsa-miR-3065-3p, hsa-miR-3065-5p, hsa-miR-3074-5p, hsa-miR-30a-3p, hsa-miR-30a-5p, hsa-miR-30b-3p, hsa-miR-30b-5p, hsa-miR-30c-1-3p, hsa-miR-30c-2-3p, hsa-miR-30c-5p, hsa-miR-30d-3p, hsa-miR-30d-5p, hsa-miR-30e-3p,
hsa-miR-30e-5p, hsa-miR-31-3p, hsa-miR-31-5p, hsa-miR-3116, hsa-miR-3118, hsa-miR-3119, hsa-miR-3120-3p, hsa-miR-3120-5p, hsa-miR-3121-3p, hsa-miR-3121-5p, hsa-miR-3122, hsa-miR-3123, hsa-miR-3124-3p, hsa-miR-3125, hsa-miR-3128, hsa-miR-3130-5p, hsa-miR-3133, hsa-miR-3134, hsa-miR-3135a, hsa-miR-3135b, hsa-miR-3136-3p, hsa-miR-3138, hsa-miR-3140-3p, hsa-miR-3141, hsa-miR-3144-3p,
hsa-miR-3144-5p, hsa-miR-3148, hsa-miR-3149, hsa-miR-3150a-3p, hsa-miR-3150b-3p, hsa-miR-3151-5p, hsa-miR-3152-5p, hsa-miR-3153, hsa-miR-3154, hsa-miR-3155a, hsa-miR-3155b, hsa-miR-3156-3p, hsa-miR-3156-5p, hsa-miR-3157-3p, hsa-miR-3157-5p, hsa-miR-3158-3p, hsa-miR-3159, hsa-miR-3160-3p, hsa-miR-3160-5p, hsa-miR-3161, hsa-miR-3162-3p, hsa-miR-3162-5p, hsa-miR-3163, hsa-miR-3164, hsa-miR-3167,
hsa-miR-3170, hsa-miR-3171, hsa-miR-3173-3p, hsa-miR-3173-5p, hsa-miR-3174, hsa-miR-3175, hsa-miR-3178, hsa-miR-3179, hsa-miR-3180, hsa-miR-3180-3p, hsa-miR-3180-5p, hsa-miR-3184-3p, hsa-miR-3184-5p, hsa-miR-3185, hsa-miR-3186-3p, hsa-miR-3187-3p, hsa-miR-3187-5p, hsa-miR-3188, hsa-miR-3189-3p, hsa-miR-3190-5p, hsa-miR-3191-3p, hsa-miR-3192-5p, hsa-miR-3194-3p, hsa-miR-3196, hsa-miR-32-5p,
hsa-miR-3200-3p, hsa-miR-3200-5p, hsa-miR-320a-3p, hsa-miR-320b, hsa-miR-320c, hsa-miR-320e, hsa-miR-323a-3p, hsa-miR-324-3p, hsa-miR-324-5p, hsa-miR-326, hsa-miR-328-3p, hsa-miR-329-3p, hsa-miR-329-5p, hsa-miR-330-3p, hsa-miR-330-5p, hsa-miR-331-3p, hsa-miR-331-5p, hsa-miR-335-3p, hsa-miR-335-5p, hsa-miR-338-3p, hsa-miR-338-5p, hsa-miR-339-5p, hsa-miR-33a-3p, hsa-miR-340-3p, hsa-miR-340-5p,
hsa-miR-342-3p, hsa-miR-342-5p, hsa-miR-345-3p, hsa-miR-345-5p, hsa-miR-346, hsa-miR-34a-5p, hsa-miR-34b-5p, hsa-miR-34c-5p, hsa-miR-3529-3p, hsa-miR-3529-5p, hsa-miR-3605-5p, hsa-miR-3606-3p, hsa-miR-3606-5p, hsa-miR-3609, hsa-miR-361-3p, hsa-miR-361-5p, hsa-miR-3612, hsa-miR-3613-3p, hsa-miR-3614-5p, hsa-miR-3615, hsa-miR-3616-3p, hsa-miR-3617-3p, hsa-miR-3617-5p, hsa-miR-3619-5p, hsa-miR-362-3p,
hsa-miR-362-5p, hsa-miR-3620-3p, hsa-miR-3622a-5p, hsa-miR-363-3p, hsa-miR-363-5p, hsa-miR-3646, hsa-miR-3650, hsa-miR-3651, hsa-miR-3652, hsa-miR-3658, hsa-miR-365a-3p, hsa-miR-365a-5p, hsa-miR-365b-5p, hsa-miR-3661, hsa-miR-3662, hsa-miR-3663-5p, hsa-miR-3664-5p, hsa-miR-3665, hsa-miR-3666, hsa-miR-3667-3p, hsa-miR-3667-5p, hsa-miR-3668, hsa-miR-367-3p, hsa-miR-367-5p, hsa-miR-3671,
hsa-miR-3672, hsa-miR-3675-3p, hsa-miR-3675-5p, hsa-miR-3679-3p, hsa-miR-3680-5p, hsa-miR-3681-3p, hsa-miR-3682-3p, hsa-miR-3682-5p, hsa-miR-3685, hsa-miR-3686, hsa-miR-3688-3p, hsa-miR-3689a-3p, hsa-miR-3689b-3p, hsa-miR-3689c, hsa-miR-3689d, hsa-miR-3690, hsa-miR-3691-3p, hsa-miR-3691-5p, hsa-miR-3692-3p, hsa-miR-3692-5p, hsa-miR-370-3p, hsa-miR-370-5p, hsa-miR-371a-5p, hsa-miR-371b-3p, hsa-miR-371b-5p,
hsa-miR-372-3p, hsa-miR-372-5p, hsa-miR-373-3p, hsa-miR-373-5p, hsa-miR-374a-3p, hsa-miR-374a-5p, hsa-miR-374c-3p, hsa-miR-375-3p, hsa-miR-376a-2-5p, hsa-miR-376a-3p, hsa-miR-376c-3p, hsa-miR-377-3p, hsa-miR-377-5p, hsa-miR-378a-3p, hsa-miR-378a-5p, hsa-miR-379-5p, hsa-miR-380-5p, hsa-miR-381-3p, hsa-miR-383-3p, hsa-miR-383-5p, hsa-miR-384, hsa-miR-3907, hsa-miR-3908, hsa-miR-3910, hsa-miR-3913-5p,
hsa-miR-3915, hsa-miR-3916, hsa-miR-3918, hsa-miR-3919, hsa-miR-3922-5p, hsa-miR-3923, hsa-miR-3924, hsa-miR-3925-3p, hsa-miR-3925-5p, hsa-miR-3926, hsa-miR-3927-3p, hsa-miR-3927-5p, hsa-miR-3928-3p, hsa-miR-3929, hsa-miR-3934-3p, hsa-miR-3934-5p, hsa-miR-3937, hsa-miR-3940-3p, hsa-miR-3940-5p, hsa-miR-3941, hsa-miR-3942-3p, hsa-miR-3942-5p, hsa-miR-3944-5p, hsa-miR-3972, hsa-miR-3973,
hsa-miR-3977, hsa-miR-410-3p, hsa-miR-412-5p, hsa-miR-421, hsa-miR-422a, hsa-miR-423-3p, hsa-miR-423-5p, hsa-miR-424-5p, hsa-miR-425-3p, hsa-miR-425-5p, hsa-miR-4251, hsa-miR-4252, hsa-miR-4253, hsa-miR-4255, hsa-miR-4256, hsa-miR-4257, hsa-miR-4258, hsa-miR-4259, hsa-miR-4260, hsa-miR-4261, hsa-miR-4262, hsa-miR-4263, hsa-miR-4264, hsa-miR-4267, hsa-miR-4268,
hsa-miR-4269, hsa-miR-4271, hsa-miR-4273, hsa-miR-4275, hsa-miR-4278, hsa-miR-4279, hsa-miR-4280, hsa-miR-4282, hsa-miR-4283, hsa-miR-4284, hsa-miR-4289, hsa-miR-429, hsa-miR-4291, hsa-miR-4293, hsa-miR-4294, hsa-miR-4295, hsa-miR-4301, hsa-miR-4302, hsa-miR-4305, hsa-miR-4306, hsa-miR-4307, hsa-miR-431-5p, hsa-miR-4310, hsa-miR-4311, hsa-miR-4316,
hsa-miR-432-3p, hsa-miR-432-5p, hsa-miR-4321, hsa-miR-4323, hsa-miR-4324, hsa-miR-4325, hsa-miR-4328, hsa-miR-4330, hsa-miR-4421, hsa-miR-4423-3p, hsa-miR-4423-5p, hsa-miR-4426, hsa-miR-4427, hsa-miR-4430, hsa-miR-4432, hsa-miR-4433a-3p, hsa-miR-4434, hsa-miR-4435, hsa-miR-4436b-3p, hsa-miR-4436b-5p, hsa-miR-4437, hsa-miR-4438, hsa-miR-4446-3p, hsa-miR-4446-5p, hsa-miR-4447,
hsa-miR-4448, hsa-miR-4451, hsa-miR-4452, hsa-miR-4454, hsa-miR-4455, hsa-miR-4458, hsa-miR-4463, hsa-miR-4464, hsa-miR-4465, hsa-miR-4467, hsa-miR-4468, hsa-miR-4469, hsa-miR-4471, hsa-miR-4472, hsa-miR-4475, hsa-miR-4476, hsa-miR-4477a, hsa-miR-4477b, hsa-miR-4478, hsa-miR-4479, hsa-miR-448, hsa-miR-4480, hsa-miR-4481, hsa-miR-4482-5p, hsa-miR-4483,
hsa-miR-4484, hsa-miR-4485-5p, hsa-miR-4486, hsa-miR-4487, hsa-miR-4488, hsa-miR-4491, hsa-miR-4493, hsa-miR-4494, hsa-miR-4495, hsa-miR-4496, hsa-miR-4499, hsa-miR-449a, hsa-miR-449b-3p, hsa-miR-449b-5p, hsa-miR-449c-5p, hsa-miR-4500, hsa-miR-4501, hsa-miR-4503, hsa-miR-4505, hsa-miR-4506, hsa-miR-4507, hsa-miR-4509, hsa-miR-450a-1-3p, hsa-miR-450a-2-3p, hsa-miR-450b-3p,
hsa-miR-4510, hsa-miR-4512, hsa-miR-4514, hsa-miR-4516, hsa-miR-4517, hsa-miR-451b, hsa-miR-452-3p, hsa-miR-4522, hsa-miR-4524a-3p, hsa-miR-4524a-5p, hsa-miR-4524b-3p, hsa-miR-4524b-5p, hsa-miR-4525, hsa-miR-4528, hsa-miR-4530, hsa-miR-4531, hsa-miR-4533, hsa-miR-4536-5p, hsa-miR-4537, hsa-miR-4539, hsa-miR-454-3p, hsa-miR-454-5p, hsa-miR-4540, hsa-miR-455-3p, hsa-miR-455-5p,
hsa-miR-4632-5p, hsa-miR-4633-3p, hsa-miR-4635, hsa-miR-4637, hsa-miR-4638-3p, hsa-miR-4638-5p, hsa-miR-4639-3p, hsa-miR-4640-5p, hsa-miR-4641, hsa-miR-4642, hsa-miR-4643, hsa-miR-4644, hsa-miR-4645-5p, hsa-miR-4646-5p, hsa-miR-4647, hsa-miR-4649-3p, hsa-miR-4649-5p, hsa-miR-4650-3p, hsa-miR-4650-5p, hsa-miR-4651, hsa-miR-4652-5p, hsa-miR-4653-3p, hsa-miR-4654, hsa-miR-4657, hsa-miR-4659a-3p,
hsa-miR-4659a-5p, hsa-miR-4659b-3p, hsa-miR-4659b-5p, hsa-miR-466, hsa-miR-4662a-5p, hsa-miR-4662b, hsa-miR-4663, hsa-miR-4664-5p, hsa-miR-4665-5p, hsa-miR-4666a-3p, hsa-miR-4666a-5p, hsa-miR-4666b, hsa-miR-4667-3p, hsa-miR-4667-5p, hsa-miR-4668-3p, hsa-miR-4668-5p, hsa-miR-4670-3p, hsa-miR-4672, hsa-miR-4673, hsa-miR-4674, hsa-miR-4676-5p, hsa-miR-4677-3p, hsa-miR-4677-5p, hsa-miR-4678, hsa-miR-4679,
hsa-miR-4680-5p, hsa-miR-4683, hsa-miR-4684-5p, hsa-miR-4685-5p, hsa-miR-4687-3p, hsa-miR-4687-5p, hsa-miR-4689, hsa-miR-4691-3p, hsa-miR-4691-5p, hsa-miR-4692, hsa-miR-4693-5p, hsa-miR-4695-3p, hsa-miR-4695-5p, hsa-miR-4696, hsa-miR-4697-5p, hsa-miR-4699-5p, hsa-miR-4700-5p, hsa-miR-4701-3p, hsa-miR-4701-5p, hsa-miR-4703-5p, hsa-miR-4704-3p, hsa-miR-4706, hsa-miR-4708-5p, hsa-miR-4709-3p, hsa-miR-4709-5p,
hsa-miR-4710, hsa-miR-4711-3p, hsa-miR-4711-5p, hsa-miR-4712-3p, hsa-miR-4712-5p, hsa-miR-4713-3p, hsa-miR-4713-5p, hsa-miR-4714-5p, hsa-miR-4715-5p, hsa-miR-4717-3p, hsa-miR-4718, hsa-miR-4720-5p, hsa-miR-4721, hsa-miR-4722-3p, hsa-miR-4722-5p, hsa-miR-4723-5p, hsa-miR-4724-3p, hsa-miR-4724-5p, hsa-miR-4725-3p, hsa-miR-4725-5p, hsa-miR-4726-3p, hsa-miR-4726-5p, hsa-miR-4727-5p, hsa-miR-4728-3p, hsa-miR-4728-5p,
hsa-miR-4729, hsa-miR-4731-3p, hsa-miR-4731-5p, hsa-miR-4733-3p, hsa-miR-4733-5p, hsa-miR-4735-3p, hsa-miR-4735-5p, hsa-miR-4736, hsa-miR-4738-3p, hsa-miR-4740-3p, hsa-miR-4742-3p, hsa-miR-4742-5p, hsa-miR-4743-5p, hsa-miR-4744, hsa-miR-4745-3p, hsa-miR-4745-5p, hsa-miR-4747-3p, hsa-miR-4747-5p, hsa-miR-4748, hsa-miR-4749-3p, hsa-miR-4749-5p, hsa-miR-4750-3p, hsa-miR-4753-3p, hsa-miR-4755-3p, hsa-miR-4755-5p,
hsa-miR-4756-3p, hsa-miR-4757-3p, hsa-miR-4757-5p, hsa-miR-4758-3p, hsa-miR-4760-3p, hsa-miR-4761-3p, hsa-miR-4762-5p, hsa-miR-4763-3p, hsa-miR-4764-5p, hsa-miR-4765, hsa-miR-4766-3p, hsa-miR-4766-5p, hsa-miR-4767, hsa-miR-4768-3p, hsa-miR-4768-5p, hsa-miR-4769-3p, hsa-miR-4769-5p, hsa-miR-4770, hsa-miR-4774-3p, hsa-miR-4774-5p, hsa-miR-4775, hsa-miR-4776-3p, hsa-miR-4777-5p, hsa-miR-4778-5p, hsa-miR-4779,
hsa-miR-4781-5p, hsa-miR-4784, hsa-miR-4786-3p, hsa-miR-4786-5p, hsa-miR-4789-3p, hsa-miR-4789-5p, hsa-miR-4790-3p, hsa-miR-4793-3p, hsa-miR-4793-5p, hsa-miR-4795-3p, hsa-miR-4795-5p, hsa-miR-4796-3p, hsa-miR-4797-5p, hsa-miR-4799-3p, hsa-miR-4799-5p, hsa-miR-4800-5p, hsa-miR-4801, hsa-miR-4803, hsa-miR-483-3p, hsa-miR-484, hsa-miR-485-3p, hsa-miR-485-5p, hsa-miR-486-3p, hsa-miR-486-5p, hsa-miR-488-3p,
hsa-miR-488-5p, hsa-miR-490-3p, hsa-miR-491-3p, hsa-miR-491-5p, hsa-miR-493-3p, hsa-miR-493-5p, hsa-miR-494-3p, hsa-miR-495-3p, hsa-miR-497-3p, hsa-miR-497-5p, hsa-miR-498-5p, hsa-miR-4999-3p, hsa-miR-499b-5p, hsa-miR-5000-5p, hsa-miR-5002-3p, hsa-miR-5002-5p, hsa-miR-5003-3p, hsa-miR-5004-3p, hsa-miR-5006-3p, hsa-miR-5006-5p, hsa-miR-5007-3p, hsa-miR-5008-3p, hsa-miR-5008-5p, hsa-miR-5009-5p, hsa-miR-500a-5p,
hsa-miR-500b-3p, hsa-miR-500b-5p, hsa-miR-501-3p, hsa-miR-501-5p, hsa-miR-5010-3p, hsa-miR-5010-5p, hsa-miR-5011-3p, hsa-miR-5011-5p, hsa-miR-503-3p, hsa-miR-503-5p, hsa-miR-504-3p, hsa-miR-505-3p, hsa-miR-505-5p, hsa-miR-506-5p, hsa-miR-508-5p, hsa-miR-5087, hsa-miR-5088-3p, hsa-miR-5088-5p, hsa-miR-5089-5p, hsa-miR-509-3p, hsa-miR-5091, hsa-miR-5092, hsa-miR-5093, hsa-miR-5094, hsa-miR-510-3p,
hsa-miR-510-5p, hsa-miR-511-3p, hsa-miR-511-5p, hsa-miR-512-3p, hsa-miR-512-5p, hsa-miR-513a-3p, hsa-miR-513a-5p, hsa-miR-513b-3p, hsa-miR-513b-5p, hsa-miR-513c-3p, hsa-miR-513c-5p, hsa-miR-514a-3p, hsa-miR-514a-5p, hsa-miR-514b-3p, hsa-miR-514b-5p, hsa-miR-516a-3p, hsa-miR-516b-3p, hsa-miR-516b-5p, hsa-miR-517-5p, hsa-miR-517a-3p, hsa-miR-517b-3p, hsa-miR-517c-3p, hsa-miR-5186, hsa-miR-5187-5p, hsa-miR-5189-3p,
hsa-miR-5189-5p, hsa-miR-518a-5p, hsa-miR-518d-5p, hsa-miR-518e-5p, hsa-miR-518f-5p, hsa-miR-5190, hsa-miR-5193, hsa-miR-5194, hsa-miR-5195-3p, hsa-miR-5195-5p, hsa-miR-5196-3p, hsa-miR-5196-5p, hsa-miR-5197-3p, hsa-miR-5197-5p, hsa-miR-519a-3p, hsa-miR-519a-5p, hsa-miR-519b-3p, hsa-miR-519b-5p, hsa-miR-519c-3p, hsa-miR-519c-5p, hsa-miR-519d-3p, hsa-miR-520a-3p, hsa-miR-520a-5p, hsa-miR-520b-3p, hsa-miR-520c-3p,
hsa-miR-520c-5p, hsa-miR-520d-3p, hsa-miR-520d-5p, hsa-miR-520e-3p, hsa-miR-520f-3p, hsa-miR-520f-5p, hsa-miR-520g-3p, hsa-miR-520g-5p, hsa-miR-520h, hsa-miR-522-5p, hsa-miR-523-5p, hsa-miR-524-5p, hsa-miR-525-5p, hsa-miR-526a-5p, hsa-miR-526b-3p, hsa-miR-526b-5p, hsa-miR-527, hsa-miR-532-3p, hsa-miR-532-5p, hsa-miR-539-3p, hsa-miR-539-5p, hsa-miR-541-3p, hsa-miR-541-5p, hsa-miR-542-3p, hsa-miR-542-5p,
hsa-miR-543, hsa-miR-544a, hsa-miR-544b, hsa-miR-545-3p, hsa-miR-545-5p, hsa-miR-548a-3p, hsa-miR-548a-5p, hsa-miR-548aa, hsa-miR-548ab, hsa-miR-548ac, hsa-miR-548ad-3p, hsa-miR-548ad-5p, hsa-miR-548ae-3p, hsa-miR-548ae-5p, hsa-miR-548ah-3p, hsa-miR-548ah-5p, hsa-miR-548aj-3p, hsa-miR-548aj-5p, hsa-miR-548ak, hsa-miR-548am-3p, hsa-miR-548am-5p, hsa-miR-548an, hsa-miR-548ap-3p, hsa-miR-548ap-5p, hsa-miR-548aq-3p,
hsa-miR-548aq-5p, hsa-miR-548ar-3p, hsa-miR-548ar-5p, hsa-miR-548as-3p, hsa-miR-548as-5p, hsa-miR-548at-3p, hsa-miR-548at-5p, hsa-miR-548au-3p, hsa-miR-548au-5p, hsa-miR-548av-3p, hsa-miR-548av-5p, hsa-miR-548aw, hsa-miR-548ay-3p, hsa-miR-548ay-5p, hsa-miR-548az-3p, hsa-miR-548az-5p, hsa-miR-548b-3p, hsa-miR-548b-5p, hsa-miR-548bb-3p, hsa-miR-548bb-5p, hsa-miR-548c-3p, hsa-miR-548c-5p, hsa-miR-548d-3p, hsa-miR-548d-5p, hsa-miR-548e-3p,
hsa-miR-548e-5p, hsa-miR-548f-3p, hsa-miR-548f-5p, hsa-miR-548g-3p, hsa-miR-548g-5p, hsa-miR-548h-3p, hsa-miR-548h-5p, hsa-miR-548i, hsa-miR-548j-3p, hsa-miR-548j-5p, hsa-miR-548k, hsa-miR-548l, hsa-miR-548n, hsa-miR-548o-3p, hsa-miR-548o-5p, hsa-miR-548p, hsa-miR-548q, hsa-miR-548s, hsa-miR-548t-3p, hsa-miR-548t-5p, hsa-miR-548u, hsa-miR-548v, hsa-miR-548w, hsa-miR-548x-3p, hsa-miR-548x-5p,
hsa-miR-548y, hsa-miR-548z, hsa-miR-550a-3-5p, hsa-miR-550a-5p, hsa-miR-550b-2-5p, hsa-miR-551b-5p, hsa-miR-552-3p, hsa-miR-552-5p, hsa-miR-554, hsa-miR-555, hsa-miR-556-3p, hsa-miR-5571-3p, hsa-miR-5572, hsa-miR-5579-5p, hsa-miR-558, hsa-miR-5580-3p, hsa-miR-5580-5p, hsa-miR-5582-3p, hsa-miR-5582-5p, hsa-miR-5584-5p, hsa-miR-5585-3p, hsa-miR-5585-5p, hsa-miR-5586-3p, hsa-miR-5586-5p, hsa-miR-5587-5p,
hsa-miR-5588-3p, hsa-miR-5588-5p, hsa-miR-5589-3p, hsa-miR-5589-5p, hsa-miR-559, hsa-miR-5590-5p, hsa-miR-561-5p, hsa-miR-563, hsa-miR-564, hsa-miR-567, hsa-miR-5680, hsa-miR-5681b, hsa-miR-5682, hsa-miR-5683, hsa-miR-5684, hsa-miR-5688, hsa-miR-5690, hsa-miR-5691, hsa-miR-5692a, hsa-miR-5693, hsa-miR-5694, hsa-miR-5695, hsa-miR-5696, hsa-miR-5697, hsa-miR-5698,
hsa-miR-5699-3p, hsa-miR-5699-5p, hsa-miR-570-3p, hsa-miR-5700, hsa-miR-5701, hsa-miR-5703, hsa-miR-5705, hsa-miR-571, hsa-miR-572, hsa-miR-574-5p, hsa-miR-575, hsa-miR-576-3p, hsa-miR-576-5p, hsa-miR-577, hsa-miR-578, hsa-miR-5787, hsa-miR-579-3p, hsa-miR-580-3p, hsa-miR-580-5p, hsa-miR-582-5p, hsa-miR-583, hsa-miR-584-5p, hsa-miR-585-5p, hsa-miR-586, hsa-miR-587,
hsa-miR-588, hsa-miR-589-3p, hsa-miR-589-5p, hsa-miR-590-3p, hsa-miR-590-5p, hsa-miR-592, hsa-miR-593-5p, hsa-miR-595, hsa-miR-597-5p, hsa-miR-598-3p, hsa-miR-599, hsa-miR-603, hsa-miR-604, hsa-miR-605-3p, hsa-miR-605-5p, hsa-miR-6069, hsa-miR-607, hsa-miR-6070, hsa-miR-6072, hsa-miR-6073, hsa-miR-6074, hsa-miR-6075, hsa-miR-6076, hsa-miR-6077, hsa-miR-6079,
hsa-miR-608, hsa-miR-6083, hsa-miR-6085, hsa-miR-6086, hsa-miR-6088, hsa-miR-6089, hsa-miR-6090, hsa-miR-610, hsa-miR-612, hsa-miR-6124, hsa-miR-6125, hsa-miR-6127, hsa-miR-6128, hsa-miR-6129, hsa-miR-613, hsa-miR-6130, hsa-miR-6131, hsa-miR-6133, hsa-miR-6134, hsa-miR-615-3p, hsa-miR-616-5p, hsa-miR-6165, hsa-miR-617, hsa-miR-618, hsa-miR-619-3p,
hsa-miR-619-5p, hsa-miR-620, hsa-miR-623, hsa-miR-624-3p, hsa-miR-625-3p, hsa-miR-625-5p, hsa-miR-627-3p, hsa-miR-628-3p, hsa-miR-628-5p, hsa-miR-629-5p, hsa-miR-630, hsa-miR-631, hsa-miR-633, hsa-miR-634, hsa-miR-636, hsa-miR-638, hsa-miR-640, hsa-miR-641, hsa-miR-642a-3p, hsa-miR-642a-5p, hsa-miR-642b-3p, hsa-miR-646, hsa-miR-647, hsa-miR-6499-3p, hsa-miR-6499-5p,
hsa-miR-650, hsa-miR-6500-5p, hsa-miR-6501-3p, hsa-miR-6501-5p, hsa-miR-6502-5p, hsa-miR-6504-3p, hsa-miR-6504-5p, hsa-miR-6505-3p, hsa-miR-6505-5p, hsa-miR-6506-3p, hsa-miR-6506-5p, hsa-miR-6507-5p, hsa-miR-6509-3p, hsa-miR-651-3p, hsa-miR-6510-3p, hsa-miR-6511a-5p, hsa-miR-6512-3p, hsa-miR-6512-5p, hsa-miR-6513-5p, hsa-miR-6514-3p, hsa-miR-6516-5p, hsa-miR-652-3p, hsa-miR-652-5p, hsa-miR-654-5p, hsa-miR-656-3p,
hsa-miR-657, hsa-miR-658, hsa-miR-659-3p, hsa-miR-660-3p, hsa-miR-661, hsa-miR-663a, hsa-miR-664b-3p, hsa-miR-665, hsa-miR-670-3p, hsa-miR-671-5p, hsa-miR-6715a-3p, hsa-miR-6715b-3p, hsa-miR-6715b-5p, hsa-miR-6716-5p, hsa-miR-6718-5p, hsa-miR-6719-3p, hsa-miR-6720-3p, hsa-miR-6720-5p, hsa-miR-6721-5p, hsa-miR-6722-3p, hsa-miR-6727-3p, hsa-miR-6728-3p, hsa-miR-6728-5p, hsa-miR-6729-3p, hsa-miR-6729-5p,
hsa-miR-6730-5p, hsa-miR-6731-5p, hsa-miR-6733-3p, hsa-miR-6733-5p, hsa-miR-6734-3p, hsa-miR-6734-5p, hsa-miR-6735-5p, hsa-miR-6736-3p, hsa-miR-6736-5p, hsa-miR-6737-3p, hsa-miR-6737-5p, hsa-miR-6738-5p, hsa-miR-6739-3p, hsa-miR-6739-5p, hsa-miR-6740-3p, hsa-miR-6741-3p, hsa-miR-6742-3p, hsa-miR-6742-5p, hsa-miR-6744-3p, hsa-miR-6745, hsa-miR-6746-3p, hsa-miR-6746-5p, hsa-miR-6747-3p, hsa-miR-6747-5p, hsa-miR-6748-5p,
hsa-miR-6749-3p, hsa-miR-6750-5p, hsa-miR-6751-3p, hsa-miR-6751-5p, hsa-miR-6752-3p, hsa-miR-6756-5p, hsa-miR-6758-5p, hsa-miR-6759-3p, hsa-miR-6760-3p, hsa-miR-6760-5p, hsa-miR-6762-3p, hsa-miR-6762-5p, hsa-miR-6763-5p, hsa-miR-6764-5p, hsa-miR-6766-5p, hsa-miR-6767-3p, hsa-miR-6768-3p, hsa-miR-6768-5p, hsa-miR-6769a-5p, hsa-miR-6769b-5p, hsa-miR-6770-5p, hsa-miR-6771-3p, hsa-miR-6771-5p, hsa-miR-6772-3p, hsa-miR-6773-3p,
hsa-miR-6775-3p, hsa-miR-6776-3p, hsa-miR-6776-5p, hsa-miR-6777-5p, hsa-miR-6778-3p, hsa-miR-6778-5p, hsa-miR-6779-3p, hsa-miR-6779-5p, hsa-miR-6780a-5p, hsa-miR-6780b-5p, hsa-miR-6781-3p, hsa-miR-6781-5p, hsa-miR-6782-3p, hsa-miR-6782-5p, hsa-miR-6783-3p, hsa-miR-6783-5p, hsa-miR-6785-3p, hsa-miR-6785-5p, hsa-miR-6787-3p, hsa-miR-6787-5p, hsa-miR-6788-5p, hsa-miR-6789-5p, hsa-miR-6790-3p, hsa-miR-6791-3p, hsa-miR-6792-3p,
hsa-miR-6793-3p, hsa-miR-6794-3p, hsa-miR-6795-3p, hsa-miR-6795-5p, hsa-miR-6796-3p, hsa-miR-6796-5p, hsa-miR-6797-3p, hsa-miR-6797-5p, hsa-miR-6799-3p, hsa-miR-6799-5p, hsa-miR-6800-3p, hsa-miR-6801-5p, hsa-miR-6802-5p, hsa-miR-6803-5p, hsa-miR-6805-3p, hsa-miR-6805-5p, hsa-miR-6807-3p, hsa-miR-6807-5p, hsa-miR-6808-5p, hsa-miR-6809-3p, hsa-miR-6809-5p, hsa-miR-6810-5p, hsa-miR-6811-3p, hsa-miR-6812-5p, hsa-miR-6813-3p,
hsa-miR-6813-5p, hsa-miR-6815-5p, hsa-miR-6816-3p, hsa-miR-6816-5p, hsa-miR-6817-3p, hsa-miR-6817-5p, hsa-miR-6818-5p, hsa-miR-6819-3p, hsa-miR-6819-5p, hsa-miR-6820-3p, hsa-miR-6820-5p, hsa-miR-6821-3p, hsa-miR-6822-3p, hsa-miR-6822-5p, hsa-miR-6823-3p, hsa-miR-6824-5p, hsa-miR-6825-5p, hsa-miR-6826-3p, hsa-miR-6826-5p, hsa-miR-6829-3p, hsa-miR-6829-5p, hsa-miR-6830-3p, hsa-miR-6830-5p, hsa-miR-6831-3p, hsa-miR-6831-5p,
hsa-miR-6832-3p, hsa-miR-6833-3p, hsa-miR-6834-5p, hsa-miR-6835-3p, hsa-miR-6837-5p, hsa-miR-6838-3p, hsa-miR-6838-5p, hsa-miR-6839-3p, hsa-miR-6840-3p, hsa-miR-6841-3p, hsa-miR-6841-5p, hsa-miR-6842-3p, hsa-miR-6845-3p, hsa-miR-6845-5p, hsa-miR-6846-3p, hsa-miR-6846-5p, hsa-miR-6847-3p, hsa-miR-6847-5p, hsa-miR-6848-5p, hsa-miR-6849-3p, hsa-miR-6851-3p, hsa-miR-6851-5p, hsa-miR-6852-5p, hsa-miR-6853-5p, hsa-miR-6855-5p,
hsa-miR-6856-3p, hsa-miR-6856-5p, hsa-miR-6857-5p, hsa-miR-6858-3p, hsa-miR-6858-5p, hsa-miR-6859-3p, hsa-miR-6859-5p, hsa-miR-6860, hsa-miR-6862-5p, hsa-miR-6863, hsa-miR-6864-3p, hsa-miR-6865-3p, hsa-miR-6865-5p, hsa-miR-6866-3p, hsa-miR-6866-5p, hsa-miR-6867-5p, hsa-miR-6868-3p, hsa-miR-6869-5p, hsa-miR-6870-5p, hsa-miR-6871-3p, hsa-miR-6871-5p, hsa-miR-6872-3p, hsa-miR-6873-3p, hsa-miR-6873-5p, hsa-miR-6874-3p,
hsa-miR-6874-5p, hsa-miR-6875-3p, hsa-miR-6876-5p, hsa-miR-6877-3p, hsa-miR-6878-3p, hsa-miR-6878-5p, hsa-miR-6879-5p, hsa-miR-6880-3p, hsa-miR-6880-5p, hsa-miR-6881-3p, hsa-miR-6882-3p, hsa-miR-6882-5p, hsa-miR-6883-5p, hsa-miR-6884-3p, hsa-miR-6884-5p, hsa-miR-6885-3p, hsa-miR-6886-3p, hsa-miR-6887-3p, hsa-miR-6887-5p, hsa-miR-6888-3p, hsa-miR-6888-5p, hsa-miR-6889-3p, hsa-miR-6889-5p, hsa-miR-6890-3p, hsa-miR-6891-3p,
hsa-miR-6891-5p, hsa-miR-6892-3p, hsa-miR-6893-3p, hsa-miR-6893-5p, hsa-miR-6894-3p, hsa-miR-6894-5p, hsa-miR-6895-3p, hsa-miR-7-1-3p, hsa-miR-7-2-3p, hsa-miR-7-5p, hsa-miR-708-3p, hsa-miR-708-5p, hsa-miR-7106-3p, hsa-miR-7106-5p, hsa-miR-7107-5p, hsa-miR-7108-3p, hsa-miR-7109-3p, hsa-miR-7109-5p, hsa-miR-7110-3p, hsa-miR-7111-5p, hsa-miR-7112-3p, hsa-miR-7112-5p, hsa-miR-7113-5p, hsa-miR-7114-3p, hsa-miR-7150,
hsa-miR-7151-3p, hsa-miR-7151-5p, hsa-miR-7152-5p, hsa-miR-7153-3p, hsa-miR-7153-5p, hsa-miR-7154-3p, hsa-miR-7155-3p, hsa-miR-7156-5p, hsa-miR-7157-3p, hsa-miR-7157-5p, hsa-miR-7158-3p, hsa-miR-7160-5p, hsa-miR-7161-5p, hsa-miR-7162-3p, hsa-miR-7162-5p, hsa-miR-744-3p, hsa-miR-744-5p, hsa-miR-7515, hsa-miR-758-5p, hsa-miR-759, hsa-miR-760, hsa-miR-761, hsa-miR-764, hsa-miR-765, hsa-miR-766-3p,
hsa-miR-766-5p, hsa-miR-767-3p, hsa-miR-767-5p, hsa-miR-769-3p, hsa-miR-769-5p, hsa-miR-770-5p, hsa-miR-7702, hsa-miR-7703, hsa-miR-7705, hsa-miR-7843-3p, hsa-miR-7843-5p, hsa-miR-7844-5p, hsa-miR-7847-3p, hsa-miR-7849-3p, hsa-miR-7850-5p, hsa-miR-7851-3p, hsa-miR-7853-5p, hsa-miR-7854-3p, hsa-miR-7855-5p, hsa-miR-7856-5p, hsa-miR-7973, hsa-miR-7974, hsa-miR-7975, hsa-miR-7976, hsa-miR-7977,
hsa-miR-802, hsa-miR-8054, hsa-miR-8055, hsa-miR-8057, hsa-miR-8058, hsa-miR-8059, hsa-miR-8062, hsa-miR-8066, hsa-miR-8068, hsa-miR-8070, hsa-miR-8073, hsa-miR-8075, hsa-miR-8077, hsa-miR-8079, hsa-miR-8085, hsa-miR-8087, hsa-miR-8089, hsa-miR-8485, hsa-miR-873-3p, hsa-miR-873-5p, hsa-miR-874-3p, hsa-miR-874-5p, hsa-miR-875-3p, hsa-miR-876-5p, hsa-miR-877-3p,
hsa-miR-877-5p, hsa-miR-885-3p, hsa-miR-885-5p, hsa-miR-887-5p, hsa-miR-889-3p, hsa-miR-889-5p, hsa-miR-890, hsa-miR-891a-3p, hsa-miR-892a, hsa-miR-892c-5p, hsa-miR-9-5p, hsa-miR-921, hsa-miR-922, hsa-miR-924, hsa-miR-92a-1-5p, hsa-miR-92a-2-5p, hsa-miR-92a-3p, hsa-miR-92b-3p, hsa-miR-93-3p, hsa-miR-93-5p, hsa-miR-933, hsa-miR-935, hsa-miR-938, hsa-miR-939-3p, hsa-miR-939-5p,
hsa-miR-940, hsa-miR-941, hsa-miR-942-5p, hsa-miR-944, hsa-miR-95-5p, hsa-miR-9500, hsa-miR-96-5p, hsa-miR-98-3p, hsa-miR-98-5p, hsa-miR-99a-3p, hsa-miR-99a-5p, hsa-miR-99b-3p, hsa-miR-99b-5p
